# Pituitary gland - Plasma cells (cell type enriched in tissue)

Organism: Homo sapiens
Source: Human Protein Atlas

Genes (104):
IGHJ4 IGHJ2 IGHV1-69 IGLV3-10 IGLV10-54 IGLV3-19 IGHV1-3 IGLV6-57 IGKV2-24 IGLC2 IGKJ2 IGHG3 IGLV1-51 IGLV1-40 IGHV1-69D IGLC1 IGHD IGKV1-17 IGHV3-20 IGHJ3 IGLJ1 IGLV1-44 IGHV3-13 IGLC7 IGHV3-43
IGKV3D-20 IGHV3-48 IGHV4-4 IGLV8-61 IGKV1-12 IGHV3-23 IGLV4-69 IGLV2-14 IGHV3-15 IGHV3-64D IGHV4-34 IGLV3-21 IGLV7-43 IGHA1 IGKV1-27 IGKJ3 IGLV3-9 IGKV1-33 IGHV3-7 IGKV3-15 IGHV4-59 IGKV2D-29 JCHAIN IGHV1-46 IGKV4-1
FCRL2 IGLV3-1 IGHJ5 IGKV2-30 IGHG4 IGHV4-30-2 IGHG2 IGKV1-16 IGHV1-18 IGHV1-24 IGHV1-2 IGHV3-33 IGHV2-5 IGKJ1 MZB1 IGHV4-28 IGHV3-21 IGKV1-39 IGLC3 IGLJ3 IGHG1 IGHV3-49 IGHM IGHV3-30 IGKJ4
IGHV4-61 IGLV2-23 IGKV3-11 IGKV3-7 IGHV4-39 IGHV3-53 IGKC IGLV2-18 IGHV3-66 IGKV1-5 POU2AF1 IGHJ6 IGHV6-1 IGHA2 IGLJ2 IGHV5-51 IGLV1-47 IGKV1-9 IGLV2-8 IGLV7-46 IGKV2-28 IGHV3-11 IGKV3-20 IGKV6-21 IGLV3-25
IGKV1D-39 IGLV2-11 IGKJ5 FCRL5
